GO term: potassium channel complex
Species: Homo sapiens
Database: Gene Ontology annotations
Description: An ion channel complex through which potassium ions pass.
Identifier: GO:0034705
Parent terms: is a cation channel complex
Child terms with annotated genes: voltage-gated potassium channel complex (88); inward rectifying potassium channel (4); kainate selective glutamate receptor complex (5); mitochondrial ATP-gated potassium channel complex (2)
Aspect: cellular component
Evidence codes: IDA direct assay; IEA electronic annotation; ISS sequence or structural similarity

Genes annotated directly (6):
- AKAP9 (A-kinase anchoring protein 9): part of, IDA PMID:19218243
- KCNA5 (potassium voltage-gated channel subfamily A member 5): part of, IDA PMID:12130714; IEA
- KCNA6 (potassium voltage-gated channel subfamily A member 6): part of, ISS
- KCNAB1 (potassium voltage-gated channel subfamily A regulatory beta subunit 1): part of, IDA PMID:12130714
- KCNK1 (potassium two pore domain channel subfamily K member 1): part of, IDA PMID:22282804
- KCNK4 (potassium two pore domain channel subfamily K member 4): part of, IDA PMID:22282805

Genes annotated directly: part of, IEA (5):
CCDC51, KCNA2, KCNJ11, KCNJ8, KCNQ1

Further genes annotated to more specific terms (88):
ABCB8, ABCC8, ABCC9, AMIGO1, CALM1, CALM2, CALM3, CNTNAP2, CTTN, DLG2, DLG4, DPP10, DPP6, GRIK1, GRIK2, GRIK3, GRIK4, GRIK5, HCN1, HCN2, HCN3, HCN4, KCNA1, KCNA10, KCNA3,
KCNA4, KCNA7, KCNAB2, KCNAB3, KCNB1, KCNB2, KCNC1, KCNC2, KCNC3, KCNC4, KCND1, KCND2, KCND3, KCNE1, KCNE2, KCNE3, KCNE4, KCNE5, KCNF1, KCNG1, KCNG2, KCNG3, KCNG4, KCNH1, KCNH2,
KCNH4, KCNH5, KCNIP1, KCNIP2, KCNIP3, KCNIP4, KCNJ14, KCNJ16, KCNJ2, KCNJ3, KCNJ4, KCNJ5, KCNJ6, KCNJ9, KCNK6, KCNMA1, KCNMB1, KCNMB2, KCNMB3, KCNMB4, KCNN1, KCNN4, KCNQ2, KCNQ3, KCNQ4,
KCNQ5, KCNS1, KCNS2, KCNS3, KCNV1, KCNV2, LRRC26, LRRC38, LRRC52, LRRC55, SNAP25, STX1A, VAMP2
